Gene signatures from one study
Organism: Homo sapiens
Source: MSigDB 2026.2.Hs, chemical and genetic perturbations
Publication: Lim E et al., PMID 20346151
Datasets: GSE19446

INTRODUCTION: Molecular characterization of the normal epithelial cell types that reside in the mammary gland is an important step toward understanding pathways that regulate self-renewal, lineage commitment, and differentiation along the hierarchy. Here we determined the gene expression signatures of four distinct subpopulations isolated from the mouse mammary gland. The epithelial cell signatures were used to interrogate mouse models of mammary tumorigenesis and to compare with their normal human counterpart subsets to identify conserved genes and networks.METHODS: RNA was prepared from freshly sorted mouse mammary cell subpopulations (mammary stem cell (MaSC)-enriched, committed luminal progenitor, mature luminal and stromal cell) and used for gene expression profiling analysis on the Illumina platform. Gene signatures were derived and compared with those previously reported for the analogous normal human mammary cell subpopulations. The mouse and human epithelial subset signatures were then subjected to Ingenuity Pathway Analysis (IPA) to identify conserved pathways.RESULTS: The four mouse mammary cell subpopulations exhibited distinct gene signatures. Comparison of these signatures with the molecular profiles of different mouse models of mammary tumorigenesis revealed that tumors arising in MMTV-Wnt-1 and p53-/- mice were enriched for MaSC-subset genes, whereas the gene profiles of MMTV-Neu and MMTV-PyMT tumors were most concordant with the luminal progenitor cell signature. Comparison of the mouse mammary epithelial cell signatures with their human counterparts revealed substantial conservation of genes, whereas IPA highlighted a number of conserved pathways in the three epithelial subsets.CONCLUSIONS: The conservation of genes and pathways across species further validates the use of the mouse as a model to study mammary gland development and highlights pathways that are likely to govern cell-fate decisions and differentiation. It is noteworthy that many of the conserved genes in the MaSC population have been considered as epithelial-mesenchymal transition (EMT) signature genes. Therefore, the expression of these genes in tumor cells may reflect basal epithelial cell characteristics and not necessarily cells that have undergone an EMT. Comparative analyses of normal mouse epithelial subsets with murine tumor models have implicated distinct cell types in contributing to tumorigenesis in the different models.

LIM_MAMMARY_LUMINAL_MATURE_DN
Genes consistently down-regulated in mature mammary luminal cells both in mouse and human species. Source: Table 3S: Down-regulated in mature luminal (ML) cells. Study organism: Mus musculus.
95 genes: ABTB3, AEBP1, AKAP19, APOE, AQP9, AXIN2, B4GALT6, BACE2, BCL11A, C1QBP, CALD1, CAMK2D, CASP1, CCL2, COL16A1, COL4A1, COL4A2, COL6A1, COL6A2, CRYAB, CYGB, CYRIA, DAB2, DPYSL2, EGFR, EPB41L2, ETS1, FABP5, FAM13A, FAM171A1, FAM181B, FAS, FBXO32, FOXN3, FOXO1, FRMD4A, FSTL1, FZD1, GAS6, GPX7, GYPC, HEY2, HTRA1, IGFBP3, IRS2, IRX1, ITPKB, JAG2, KCTD12, LAMA1, LMO4, LPL, LRIG3, LTBP4, MAP4K4, MEIS2, MERTK, MOB3B, MOXD1, NES, NFIB, NREP, NRTN, NTRK2, P3H2, PALM2AKAP2, PCF11, PDZRN3, PRICKLE1, RAP2B, RASA3, RASL12, RECK, SERPINH1, SFRP1, SLC1A3, SLC6A15, SNAI2, SORBS1, SOX10, SPARCL1, STAC2, TFAP2C, TGFBR3, TIAM2, TINAGL1, TLE4, TMEM47, TPST1, TSHZ2, TSPAN2, TUBB6, VIM, WTIP, ZNF521

LIM_MAMMARY_LUMINAL_MATURE_UP
Genes consistently up-regulated in mature mammary luminal cells both in mouse and human species. Source: Table 3S: Up-regulated in mature luminal (ML) cells. Study organism: Mus musculus.
114 genes: NECTIN4, ESR1, GPRC5C, SLC7A4, TGM2, FOXA1, SCMH1, HMGCS2, SPDEF, VOPP1, ZFHX2, RABL3, FYCO1, PROM2, PER2, DNAJC12, SLC9D1, SPRR1A, EDEM1, GMPR, DUSP10, MEIS1, CASZ1, SLC7A2, ZDHHC1, SLC16A5, MLPH, FGF13, AQP11, ABCA7, KLHL5, SPINK1, SORT1, HSD11B2, TANGO2, NSD3, REEP6, PHKA1, LNX2, PON3, ATP6V0E2, HDAC11, TSPAN13, FBXO36, FGL1, SLC44A4, SLC40A1, CACNB3, FAAH, HID1, TOX3, TUBG1, PSD4, PGAP6, SULT2B1, VPS33B, C1orf210, ANKMY2, ALDH3B2, FER1L4, TSPAN1, ABCC8, PVALB, SGMS1, IL13RA1, MBOAT1, HOXB2, LAMA5, ERN1, TRIM6, WNT7B, SLC67A1, TP53INP2, H4C11, PRLR, PAK4, MYB, WNK4, G6PD, ALCAM, TMPRSS6, ZSCAN18, CACNG4, PTPN6, EEF1A2, BBOF1, WNT4, ARFGEF3, PXYLP1, ACOT11, KBTBD4, FLVCR2, GALE, WNT5A, PGR, GADD45G, ALDH3B1, YIPF6, BTRC, CITED1, TBX3, BATF, H4C12, TNNI3, EPS8L1, RASEF, MINDY1, DRC3, TNFSF11, PLEKHG3, HIPK2, CCDC92, MEIS3, LMNTD2

LIM_MAMMARY_LUMINAL_PROGENITOR_DN
Genes consistently down-regulated in mammary luminal progenitor cells both in mouse and human species. Source: Table 2S: Down-regulated in luminal progenitor (LP) cells. Study organism: Mus musculus.
14 genes: PLCH2, CUX1, HSPB8, TBC1D9, KCNIP3, ASPH, TRIM29, DST, KIF3C, EPDR1, ITGA5, SCARF2, SEMA3F, CERS6

LIM_MAMMARY_LUMINAL_PROGENITOR_UP
Genes consistently up-regulated in mammary luminal progenitor cells both in mouse and human species. Source: Table 2S: Up-regulated in luminal progenitor (LP) cells. Study organism: Mus musculus.
58 genes: ANPEP, S100A8, CTSC, DAPP1, SLC34A2, GGT5, WFDC3, HAPLN3, FOXI1, SECTM1, GJB2, TNFAIP2, C10orf90, TSPAN33, CXCR4, GNE, ATP6V1B1, RASGEF1C, C1QTNF1, LPCAT1, NCALD, C3, ACSL1, QPCT, GALNT15, HSD17B12, SORBS2, PLB1, MELTF, NOXO1, RASAL1, LALBA, CD14, CKMT1B, ALDH1A3, IL4I1, CSN2, PIGR, FOLR1, CSN3, HIVEP3, SLC13A2, ITPR2, KIT, CYP24A1, CCDC88B, CLDN1, IL15, SLC28A3, ELF5, LBP, XDH, PDZK1IP1, BBOX1, ATP6V1C2, ASIC1, RPS6KL1, RFTN2

LIM_MAMMARY_STEM_CELL_DN
Genes consistently down-regulated in mammary stem cells both in mouse and human species. Source: Table 1S: Down-regulated in the MaSC-enriched subset. Study organism: Mus musculus.
417 genes: SIL1, SNX8, C11orf52, ELL3, H2AJ, DENND11, ZDHHC24, KLK11, PLPP2, COASY, CCDC125, DLG3, SUSD4, RNF135, TM7SF2, ZNF334, KLF6, RWDD3, WNK4, VTCN1, DCPH1, BOLA1, RORC, PDZK1IP1, SPATA13, ERBB3, SIGIRR, ALDH3B2, SLC67A1, STAT6, NHERF1, GET1, IBTK, GRHL1, ACOT4, MUC1, HLCS, SLC16A5, SLC49A3, GJB2, TLCD4, C1orf50, FAAH, ZDHHC12, SNORC, POMT1, MB, KRT18, CEACAM1, GLE1, RAB5B, NIPSNAP3A, TST, TPP1, EVPL, RER1, MBOAT1, CD14, PRAG1, FUNDC1, NHSL3, SHMT1, NIPSNAP2, PEX11G, CHCHD5, IQGAP2, SLC44A4, SULF2, TRIM68, SDCBP2, CLCN3, BTC, SHTN1, AKAP10, E2F4, ARRDC1, EPCAM, POLB, SH3BP2, CLDN3, IFNGR2, ANO9, RASSF7, UNC93B1, C1orf210, ANKRA2, ALKBH6, TPCN1, MLPH, ARFGEF3, ELF3, LIPH, VRK3, P2RX4, SLC5A1, LYPLAL1, TK2, ARHGEF16, GRTP1, TRAPPC6A, OS9, TRAM1, FGF13, MBTPS2, IFI35, MBOAT2, PAOX, TMPRSS2, RFX1, TMEM9B, WFDC2, STAP2, KLHL5, LARS1, UROS, NDUFA7, PSMB8, RNASEH2B, SORL1, COBL, ESR1, AKIP1, BCL2L13, SQOR, EDEM2, RAD51D, TMPRSS13, MARVELD3, TCIRG1, PACSIN3, MAP3K1, RNASEH2A, HDAC10, ILDR1, CORO2A, PPFIBP2, TUFT1, RHPN2, CGN, LYPD3, PEX13, PRKCZ, LRBA, BIK, TMEM41A, PPM1H, CBLC, ABHD11, ZNF750, BDH1, ABHD17C, CTPS2, PTPN6, NDUFV3, SLC46A3, IVD, WDR31, SORBS2, RAB3IP, IFT43, KRT8, DAPP1, TMEM139, MTA3, VIPR1, HMGXB4, CRB3, ALDH5A1, EPB41, SSH3, RPL22, ALDH1A3, ACAD10, MYH14, HAGH, TFCP2L1, ENPP4, OPLAH, HDHD3, NECTIN4, PGD, GSTK1, DMBT1, DTX3L, TGM2, RRM2B, MRPS21, ATP6V1E1, FRK, ACOT13, ERLIN2, GALE, ATP6V0E2, DENND2D, ZFAND2B, C1orf56, ARPC1A, ELAPOR1, PI4K2B, TANGO2, CHPT1, CDK19, EHHADH, RREB1, KYNU, PSMD10, TMEM125, REEP6, AP1M2, RBM47, MYO5B, SNAP29, PCBD2, DERA, SMIM1, TOM1L1, NCOA2, GATA3, HID1, PODXL, CACFD1, PGAP3, RABGAP1, ADAT1, SLC37A1, ABCA3, CLDN7, CLDN8, OSBPL10, PTPRF, DBNDD2, SIDT1, SIRT5, ASB8, HERC4, SLC5A6, GATB, MVP, ZFP3, PIGO, TDRKH, SNX14, NGEF, RAB11FIP4, PPL, SNX15, LTF, FAM221A, CAMSAP3, TNFAIP2, FOXA1, PSME1, LGALS3BP, SLC10A7, OXLD1, PKN1, RNF130, CCT6B, MRPL9, STX8, C5orf22, PLEKHG3, MTIF2, SLC35A3, GCC2, ATG2A, RALGPS1, ALAD, KIAA0319L, TMED3, SCYL3, BAIAP2L1, HCAR2, H2BC11, FAM110A, HDAC11, DNAJC12, TNF, BCL3, CMAS, TPD52, CD151, SDSL, GSTO2, SNRNP35, TMC4, LSR, DHX58, PPP1R1B, CGNL1, GABRP, CPT2, GCA, TMEM54, PXMP2, TSPAN33, CDH1, HOMER2, C1GALT1C1, ORAI1, NHLRC3, SERINC3, GIPC1, NUP37, SLC28A3, MANSC1, TMEM158, ISG20, DHX32, FNTB, THNSL2, CMC1, ST14, TLR5, STARD10, TSG101, TIRAP, ERBB2, ANXA7, DECR2, SLC35D2, TLR3, C11orf71, GOLM1, TJP3, NUDT2, PPA2, PLPP6, PYROXD2, ACOT8, SYTL4, TIA1, MAPK13, VILL, CREB3L4, ARRDC4, TBC1D8, PRLR, TSPAN17, SLC25A35, AP1G2, MIF4GD, FADD, STXBP2, MYO5C, DHCR7, RHBDD2, GRB7, MAPK9, NUP210, ZSCAN20, TFAP2A, PTBP3, DHCR24, TMEM128, CA2, GLUL, ZNF524, SYNGR1, RAB11FIP1, KIF1B, THUMPD3, SGSM3, HPN, NAT1, ICA1, PAK1, MPI, CASZ1, SPINT1, TMEM62, PAFAH1B3, SPDEF, CAPG, BATF, AP3S2, DCLRE1C, CD24, IDE, TMEM181, TMEM135, RMDN3, ATP1B1, SLC39A9, CIB1, BARX2, NUDT1, PNPO, PXYLP1, SLC35A1, RAB25, CLDN1, SFXN1, STAT5A, NEU1, LRRC26, CCNG1, ZSWIM4, CLDN4, ALG8, HTATIP2, FBXO6, PRR13, MCCC2, ACY1, SEPSECS, IDO1, KRT19, PGAP2, SLC39A11, SNX10, GOLPH3L, DHRS4, MTUS1, SULT2B1, ADD3, CXCL17

LIM_MAMMARY_STEM_CELL_UP
Genes consistently up-regulated in mammary stem cells both in mouse and human species. Source: Table 1S: Up-regulated in the MaSC-enriched subset. Study organism: Mus musculus.
478 genes: ABI3BP, ABTB3, ACER2, ACTA2, ACTG2, ACVR2A, ADAMTS1, ADAMTS2, ADARB1, ADGRA2, ADGRL1, AEBP1, AGPAT4, AHI1, AKT3, ALDH1L2, AMOTL1, ANGPTL2, ANKRD1, ANTXR1, AOPEP, APOE, AQP9, ARC, ARHGAP20, ARHGAP24, ARHGAP25, ARHGEF25, ARHGEF28, ARK2C, ARMH4, ARSI, ASPHD2, ATP2A2, AXL, BACH1, BAG3, BCAR1, BCL2L11, BCOR, BMAL1, BMP1, BMP7, BNC1, C19orf12, C1QTNF12, C1QTNF4, CACNB4, CADM1, CALD1, CALML3, CALU, CARD10, CAV1, CAVIN2, CBLB, CCDC3, CCDC85B, CCN2, CCND2, CD36, CD70, CDC42EP2, CDH13, CDH3, CDH4, CDKN1A, CHST3, CHST7, CLIP3, CLMP, CLXN, CNN1, CNP, CNRIP1, COL12A1, COL14A1, COL16A1, COL17A1, COL18A1, COL23A1, COL4A1, COL4A2, COL5A1, COL5A2, COL7A1, COL9A2, CPNE8, CPXM1, CRISPLD1, CRLF1, CRYAB, CSDC2, CSPG4, CSRP2, CTNNAL1, CXCL14, CYGB, DCBLD2, DCHS1, DCUN1D3, DIPK2A, DKK3, DLK2, DLL1, DMWD, DOCK10, DPYSL3, DST, DUSP6, DUSP7, DZIP1L, EBF3, ECRG4, EDARADD, EDNRB, EEPD1, EFNB1, EGFR, EGR2, EGR3, EID3, ELK3, ELOVL4, ELP5, ENC1, ENPP2, EOGT, EPAS1, EPDR1, EPHB1, ERF, ETS1, EVA1A, EVC, EXT1, FABP5, FAM184A, FAM216A, FAS, FBLN7, FBXO30, FERMT2, FEZ1, FGFRL1, FGL2, FHL1, FHOD3, FJX1, FLNC, FLRT2, FMOD, FOXP1, FST, FXYD1, FZD8, GEM, GJA1, GJC1, GNAI1, GNB4, GNG11, GOLIM4, GPC3, GPR176, GPR3, GPR87, GPSM1, GSN, GYPC, HACD1, HAS2, HDAC4, HEG1, HGFAC, HRAS, HS3ST3A1, HSPB2, HSPG2, HTRA1, ICAM1, ID4, IGFBP2, IGFBP3, IGFBP4, IGFBP6, IL17B, IL17RD, IL1B, IL24, IL6, IL6ST, INKA1, IRAG1, IRX4, ISM1, ITGA1, ITGA6, ITGA9, ITGB1, ITGB4, ITM2A, JAG1, JAM2, JAM3, KANK4, KCNIP3, KCNMA1, KCNMB1, KLHL21, KLHL29, KLHL42, KRT14, KRT16, KRT5, KRT75, L3HYPDH, LAG3, LAMA1, LAMA3, LAMB1, LAMB3, LAMC1, LARGE2, LBH, LCA5, LCAT, LEP, LGALS1, LGALS7, LGR6, LHFPL6, LIFR, LIMA1, LIMS2, LMOD1, LRCH2, LRP1, LRP4, LRRC8C, LRRN1, LTBP4, LUZP1, MALT1, MAMDC2, MAOB, MAP3K7CL, MATN2, MBNL1, MCAM, MEDAG, MEF2C, MEG3, MEST, MFNG, MGARP, MIA, MICAL2, MME, MMP2, MPDZ, MRGPRF, MSRB3, MSX1, MTCL2, MTSS1, MXRA7, MYC, MYH11, MYL9, MYLK, MYOCD, NBL1, NDN, NECTIN3, NETO2, NGF, NGFR, NLGN2, NNMT, NPTX2, NRCAM, NRG1, NRP1, NRP2, NSG1, NT5E, NTF3, NTRK2, NUDT11, NXN, OSBPL6, OSR1, OXTR, P3H1, P3H2, PALM2AKAP2, PAMR1, PARD6G, PCBP4, PCDH18, PCDH19, PCDH7, PCDHGC3, PCOLCE, PDGFA, PDLIM4, PDLIM7, PDPN, PEG3, PGF, PHLDA3, PHLDB1, PKD1, PKNOX2, PKP1, PLA2G7, PLCH2, PLEKHA4, PLPP1, PLPP3, PLS3, PLXNA2, PODN, POGLUT2, POPDC1, POPDC2, POSTN, POU3F1, PPP1R14A, PPP1R16B, PPP1R18, PPP1R3C, PPP2R2B, PRDM1, PRICKLE1, PRICKLE2, PRNP, PROS1, PRRX1, PRX, PSD2, PTGS2, PTPRE, PTPRT, PXDC1, PXN, QKI, QRICH2, RAB34, RAPGEF1, RARB, RARRES2, RASIP1, RASL12, RBPMS, RCN3, RCSD1, RECK, RELN, RFLNB, RFX2, RHOJ, RND3, RUSC2, SBSPON, SCARF2, SCHIP1, SCML2, SCN4B, SDK2, SEC24D, SEMA3C, SEMA5A, SERPINF1, SERPING1, SERPINH1, SGCB, SGIP1, SH2D5, SH3TC1, SHE, SIAH2, SIMC1, SKI, SLC12A4, SLC1A3, SLC1A5, SLC25A4, SLC27A3, SLC27A6, SLC2A3, SLC38A5, SLC4A3, SLC6A8, SLCO3A1, SLIT2, SLIT3, SMIM13, SMTN, SNAI2, SNCA, SNTB2, SOBP, SORBS1, SORCS1, SOX11, SPHK1, SPRED1, SRGN, SRPX, SSBP2, SSH1, STAC, STAC2, STARD8, STXBP4, SULF1, SVEP1, SYDE1, SYNM, TACC1, TAGLN, TAMALIN, TBX2, TCF4, TCF7L1, TCOF1, TENM3, TES, TGFB1I1, TGFBR3, THBS1, THSD1, THY1, TIE1, TIMP3, TINAGL1, TM7SF3, TMEM121, TMEM178A, TMEM201, TMEM204, TMEM255B, TMEM47, TMEM64, TNS1, TNS4, TOX, TP63, TPM2, TPST1, TRIM29, TRIM9, TRO, TRPC1, TSHZ2, TSHZ3, TSKU, TSPYL2, TTYH2, TUBB6, TWIST2, UNC45A, UPP1, VCAN, VGLL3, VIM, VIT, VSIR, VSNL1, WIF1, WIPF1, WTIP, YAF2, ZC3H12B, ZNF219, ZNF423
